microRNA set: GPI anchor biosynthetic process (GO:0006506)
Species: Homo sapiens
Database: miEAA, GO Annotations indirect mature

microRNAs (517):
hsa-let-7a-5p, hsa-let-7b-5p, hsa-let-7e-5p, hsa-miR-1-5p, hsa-miR-101-3p, hsa-miR-103b, hsa-miR-105-5p, hsa-miR-106a-3p, hsa-miR-106a-5p, hsa-miR-106b-5p, hsa-miR-1178-3p, hsa-miR-1200, hsa-miR-1207-3p, hsa-miR-1207-5p, hsa-miR-1208, hsa-miR-122-5p, hsa-miR-1227-3p, hsa-miR-1227-5p, hsa-miR-1228-3p, hsa-miR-1236-5p, hsa-miR-1245a, hsa-miR-1247-3p, hsa-miR-1249-5p, hsa-miR-125a-3p, hsa-miR-125b-5p,
hsa-miR-1264, hsa-miR-1273h-5p, hsa-miR-128-1-5p, hsa-miR-128-2-5p, hsa-miR-1281, hsa-miR-1285-5p, hsa-miR-1289, hsa-miR-1290, hsa-miR-1292-3p, hsa-miR-1294, hsa-miR-1304-3p, hsa-miR-1305, hsa-miR-130a-3p, hsa-miR-130a-5p, hsa-miR-130b-3p, hsa-miR-130b-5p, hsa-miR-133a-5p, hsa-miR-134-5p, hsa-miR-135a-3p, hsa-miR-141-3p, hsa-miR-143-5p, hsa-miR-144-5p, hsa-miR-145-5p, hsa-miR-147a, hsa-miR-148a-3p,
hsa-miR-148b-3p, hsa-miR-149-3p, hsa-miR-149-5p, hsa-miR-150-5p, hsa-miR-152-3p, hsa-miR-16-1-3p, hsa-miR-17-5p, hsa-miR-1827, hsa-miR-183-5p, hsa-miR-186-3p, hsa-miR-186-5p, hsa-miR-18a-3p, hsa-miR-18b-5p, hsa-miR-190a-5p, hsa-miR-190b-5p, hsa-miR-1913, hsa-miR-1915-3p, hsa-miR-192-5p, hsa-miR-1976, hsa-miR-200a-3p, hsa-miR-202-5p, hsa-miR-203b-3p, hsa-miR-20a-5p, hsa-miR-20b-5p, hsa-miR-21-5p,
hsa-miR-2113, hsa-miR-212-5p, hsa-miR-214-3p, hsa-miR-214-5p, hsa-miR-215-3p, hsa-miR-215-5p, hsa-miR-216b-5p, hsa-miR-217-5p, hsa-miR-218-2-3p, hsa-miR-218-5p, hsa-miR-219b-3p, hsa-miR-22-3p, hsa-miR-222-3p, hsa-miR-224-5p, hsa-miR-2355-5p, hsa-miR-23a-3p, hsa-miR-23b-3p, hsa-miR-23c, hsa-miR-25-5p, hsa-miR-2682-3p, hsa-miR-2682-5p, hsa-miR-26b-5p, hsa-miR-27a-3p, hsa-miR-27b-3p, hsa-miR-298,
hsa-miR-29b-3p, hsa-miR-301a-3p, hsa-miR-301b-3p, hsa-miR-302a-3p, hsa-miR-302b-3p, hsa-miR-302c-3p, hsa-miR-302d-3p, hsa-miR-302e, hsa-miR-302f, hsa-miR-3074-3p, hsa-miR-30b-3p, hsa-miR-30c-1-3p, hsa-miR-30c-2-3p, hsa-miR-31-3p, hsa-miR-31-5p, hsa-miR-3118, hsa-miR-3124-3p, hsa-miR-3127-3p, hsa-miR-3135b, hsa-miR-3136-5p, hsa-miR-3150b-3p, hsa-miR-3158-3p, hsa-miR-3159, hsa-miR-3160-3p, hsa-miR-3163,
hsa-miR-3174, hsa-miR-3179, hsa-miR-3194-3p, hsa-miR-3198, hsa-miR-320a-3p, hsa-miR-323a-5p, hsa-miR-324-3p, hsa-miR-326, hsa-miR-331-5p, hsa-miR-335-5p, hsa-miR-337-3p, hsa-miR-33a-3p, hsa-miR-33b-3p, hsa-miR-34a-5p, hsa-miR-34b-5p, hsa-miR-34c-5p, hsa-miR-3606-3p, hsa-miR-361-5p, hsa-miR-3617-5p, hsa-miR-3619-5p, hsa-miR-3652, hsa-miR-3655, hsa-miR-3658, hsa-miR-3663-5p, hsa-miR-3664-5p,
hsa-miR-3666, hsa-miR-3667-3p, hsa-miR-3674, hsa-miR-3689a-3p, hsa-miR-3689a-5p, hsa-miR-3689b-3p, hsa-miR-3689b-5p, hsa-miR-3689c, hsa-miR-3689d, hsa-miR-3689e, hsa-miR-3689f, hsa-miR-369-3p, hsa-miR-3692-3p, hsa-miR-371a-3p, hsa-miR-371a-5p, hsa-miR-371b-3p, hsa-miR-371b-5p, hsa-miR-372-3p, hsa-miR-372-5p, hsa-miR-373-3p, hsa-miR-373-5p, hsa-miR-374a-3p, hsa-miR-374a-5p, hsa-miR-374b-5p, hsa-miR-375-3p,
hsa-miR-376a-3p, hsa-miR-376b-3p, hsa-miR-377-3p, hsa-miR-377-5p, hsa-miR-378a-5p, hsa-miR-3907, hsa-miR-3911, hsa-miR-3924, hsa-miR-3925-3p, hsa-miR-3929, hsa-miR-3934-3p, hsa-miR-3934-5p, hsa-miR-411-5p, hsa-miR-412-3p, hsa-miR-4251, hsa-miR-4252, hsa-miR-4267, hsa-miR-4270, hsa-miR-4271, hsa-miR-4275, hsa-miR-4279, hsa-miR-4283, hsa-miR-4292, hsa-miR-4294, hsa-miR-4295,
hsa-miR-4302, hsa-miR-4308, hsa-miR-4309, hsa-miR-431-5p, hsa-miR-4311, hsa-miR-4313, hsa-miR-4316, hsa-miR-4320, hsa-miR-4324, hsa-miR-4329, hsa-miR-4423-5p, hsa-miR-4425, hsa-miR-4430, hsa-miR-4433a-3p, hsa-miR-4433b-3p, hsa-miR-4436b-5p, hsa-miR-4439, hsa-miR-4441, hsa-miR-4442, hsa-miR-4446-5p, hsa-miR-4453, hsa-miR-4474-3p, hsa-miR-4478, hsa-miR-4485-5p, hsa-miR-4487,
hsa-miR-4494, hsa-miR-449a, hsa-miR-449b-5p, hsa-miR-449c-5p, hsa-miR-4501, hsa-miR-4504, hsa-miR-4510, hsa-miR-4513, hsa-miR-452-5p, hsa-miR-4524a-3p, hsa-miR-4524b-3p, hsa-miR-4526, hsa-miR-4537, hsa-miR-4538, hsa-miR-4539, hsa-miR-454-3p, hsa-miR-455-3p, hsa-miR-4633-5p, hsa-miR-4635, hsa-miR-4640-3p, hsa-miR-4649-3p, hsa-miR-4659a-5p, hsa-miR-4659b-5p, hsa-miR-4668-5p, hsa-miR-4676-3p,
hsa-miR-4678, hsa-miR-4680-5p, hsa-miR-4687-3p, hsa-miR-4689, hsa-miR-4691-5p, hsa-miR-4693-3p, hsa-miR-4695-3p, hsa-miR-4695-5p, hsa-miR-4696, hsa-miR-4704-3p, hsa-miR-4707-3p, hsa-miR-4708-3p, hsa-miR-4710, hsa-miR-4719, hsa-miR-4722-3p, hsa-miR-4722-5p, hsa-miR-4724-5p, hsa-miR-4725-3p, hsa-miR-4728-5p, hsa-miR-4731-5p, hsa-miR-4732-5p, hsa-miR-4735-3p, hsa-miR-4735-5p, hsa-miR-4736, hsa-miR-4738-3p,
hsa-miR-4740-3p, hsa-miR-4746-5p, hsa-miR-4751, hsa-miR-4757-5p, hsa-miR-4763-3p, hsa-miR-4765, hsa-miR-4768-3p, hsa-miR-4768-5p, hsa-miR-4772-3p, hsa-miR-4773, hsa-miR-4774-5p, hsa-miR-4775, hsa-miR-4779, hsa-miR-4781-3p, hsa-miR-4784, hsa-miR-4785, hsa-miR-4790-3p, hsa-miR-4795-3p, hsa-miR-4802-5p, hsa-miR-485-5p, hsa-miR-492, hsa-miR-5004-3p, hsa-miR-5009-3p, hsa-miR-500b-3p, hsa-miR-5010-3p,
hsa-miR-5011-5p, hsa-miR-503-3p, hsa-miR-504-3p, hsa-miR-5089-5p, hsa-miR-5094, hsa-miR-512-3p, hsa-miR-513a-3p, hsa-miR-513a-5p, hsa-miR-513b-5p, hsa-miR-513c-3p, hsa-miR-513c-5p, hsa-miR-514b-5p, hsa-miR-515-3p, hsa-miR-516a-3p, hsa-miR-516b-3p, hsa-miR-5193, hsa-miR-5197-5p, hsa-miR-519a-3p, hsa-miR-519b-3p, hsa-miR-519c-3p, hsa-miR-519d-3p, hsa-miR-519e-3p, hsa-miR-520a-3p, hsa-miR-520b-3p, hsa-miR-520c-3p,
hsa-miR-520d-3p, hsa-miR-520e-3p, hsa-miR-520g-3p, hsa-miR-520h, hsa-miR-526b-3p, hsa-miR-532-5p, hsa-miR-542-3p, hsa-miR-542-5p, hsa-miR-544b, hsa-miR-548e-5p, hsa-miR-548p, hsa-miR-552-3p, hsa-miR-558, hsa-miR-5581-3p, hsa-miR-5583-3p, hsa-miR-5586-3p, hsa-miR-5586-5p, hsa-miR-5589-5p, hsa-miR-568, hsa-miR-5681b, hsa-miR-5683, hsa-miR-5691, hsa-miR-5692a, hsa-miR-5692b, hsa-miR-5692c,
hsa-miR-5693, hsa-miR-5698, hsa-miR-582-5p, hsa-miR-584-5p, hsa-miR-587, hsa-miR-590-3p, hsa-miR-599, hsa-miR-606, hsa-miR-6076, hsa-miR-6086, hsa-miR-6124, hsa-miR-6127, hsa-miR-6129, hsa-miR-6130, hsa-miR-6131, hsa-miR-6132, hsa-miR-6133, hsa-miR-6134, hsa-miR-615-3p, hsa-miR-616-5p, hsa-miR-619-5p, hsa-miR-627-3p, hsa-miR-634, hsa-miR-640, hsa-miR-641,
hsa-miR-644a, hsa-miR-6499-3p, hsa-miR-6501-5p, hsa-miR-6504-3p, hsa-miR-6506-5p, hsa-miR-6509-3p, hsa-miR-6510-5p, hsa-miR-6511a-3p, hsa-miR-6511b-3p, hsa-miR-6514-3p, hsa-miR-6514-5p, hsa-miR-6515-5p, hsa-miR-6516-5p, hsa-miR-655-5p, hsa-miR-658, hsa-miR-660-3p, hsa-miR-665, hsa-miR-670-5p, hsa-miR-6727-3p, hsa-miR-6731-5p, hsa-miR-6734-3p, hsa-miR-6744-3p, hsa-miR-6747-3p, hsa-miR-6749-3p, hsa-miR-6750-5p,
hsa-miR-6753-5p, hsa-miR-6754-3p, hsa-miR-6754-5p, hsa-miR-6755-5p, hsa-miR-6756-3p, hsa-miR-6760-5p, hsa-miR-6761-5p, hsa-miR-6762-5p, hsa-miR-6764-5p, hsa-miR-6773-3p, hsa-miR-6777-5p, hsa-miR-6778-3p, hsa-miR-6779-5p, hsa-miR-6780a-5p, hsa-miR-6780b-5p, hsa-miR-6781-3p, hsa-miR-6783-5p, hsa-miR-6784-3p, hsa-miR-6785-5p, hsa-miR-6787-3p, hsa-miR-6788-5p, hsa-miR-6790-3p, hsa-miR-6791-3p, hsa-miR-6791-5p, hsa-miR-6792-3p,
hsa-miR-6796-3p, hsa-miR-6797-3p, hsa-miR-6797-5p, hsa-miR-6799-5p, hsa-miR-6802-3p, hsa-miR-6805-3p, hsa-miR-6805-5p, hsa-miR-6807-3p, hsa-miR-6807-5p, hsa-miR-6808-5p, hsa-miR-6809-3p, hsa-miR-6811-3p, hsa-miR-6815-5p, hsa-miR-6817-3p, hsa-miR-6818-3p, hsa-miR-6821-3p, hsa-miR-6822-5p, hsa-miR-6825-5p, hsa-miR-6826-3p, hsa-miR-6828-5p, hsa-miR-6829-3p, hsa-miR-6832-3p, hsa-miR-6832-5p, hsa-miR-6833-3p, hsa-miR-6836-3p,
hsa-miR-6836-5p, hsa-miR-6840-3p, hsa-miR-6841-5p, hsa-miR-6843-3p, hsa-miR-6845-3p, hsa-miR-6845-5p, hsa-miR-6846-5p, hsa-miR-6848-3p, hsa-miR-6848-5p, hsa-miR-6851-5p, hsa-miR-6855-3p, hsa-miR-6857-3p, hsa-miR-6858-5p, hsa-miR-6862-3p, hsa-miR-6864-5p, hsa-miR-6865-5p, hsa-miR-6869-5p, hsa-miR-6872-3p, hsa-miR-6873-3p, hsa-miR-6878-3p, hsa-miR-6879-3p, hsa-miR-6880-5p, hsa-miR-6881-3p, hsa-miR-6882-3p, hsa-miR-6883-5p,
hsa-miR-6884-5p, hsa-miR-6889-5p, hsa-miR-6890-3p, hsa-miR-6893-5p, hsa-miR-7-5p, hsa-miR-7106-5p, hsa-miR-7110-3p, hsa-miR-7113-5p, hsa-miR-7150, hsa-miR-7151-3p, hsa-miR-7158-3p, hsa-miR-7158-5p, hsa-miR-7160-5p, hsa-miR-7162-5p, hsa-miR-744-3p, hsa-miR-744-5p, hsa-miR-7515, hsa-miR-758-5p, hsa-miR-761, hsa-miR-764, hsa-miR-7847-3p, hsa-miR-7853-5p, hsa-miR-7855-5p, hsa-miR-7974, hsa-miR-8057,
hsa-miR-8076, hsa-miR-8079, hsa-miR-8085, hsa-miR-876-3p, hsa-miR-877-3p, hsa-miR-887-5p, hsa-miR-890, hsa-miR-892c-3p, hsa-miR-9-5p, hsa-miR-924, hsa-miR-92a-1-5p, hsa-miR-92b-3p, hsa-miR-93-5p, hsa-miR-940, hsa-miR-98-5p, hsa-miR-99a-3p, hsa-miR-99b-3p
